Relations of Homo sapiens RAB8A in curated interaction databases, through Pathway Commons

RAB8A interacts with ACAP2 (IntAct) [PMID 29125462]; AKAP1 (BioGRID) [PMID 34079125]; ANXA4 (BioGRID) [PMID 26344197]; ARF1 (IntAct) [PMID 26824392]; ARF4 (IntAct) [PMID 26824392]; ARF5 (IntAct) [PMID 26824392]; ARF6 (IntAct) [PMID 21951725]; ARFGEF1 (HPRD) [PMID 12221131]; ARL1 (IntAct) [PMID 26824392]; ARL8B (IntAct) [PMID 26824392]; ARMC8 (IntAct/BioGRID) [PMID 27173435]; BAG6 (IntAct/BioGRID/HPRD) [PMID 16169070, 30804014]; BBS1 (IntAct/BioGRID) [PMID 27173435]; BCAR1 (BioGRID) [PMID 33001583]; BIN1 (BioGRID) [PMID 26833786]; BIRC6 (BioGRID/HPRD) [PMID 18329369, 31213539]; BSG (BioGRID) [PMID 34709727]; C9orf72 (IntAct/BioGRID) [PMID 27103069]; CACYBP (BioGRID) [PMID 31213539]; CALCOCO2 (BioGRID) [PMID 33545068]; CAPZB (BioGRID) [PMID 35271311]; CD177 (IntAct) [PMID 21193407]; CD274 (BioGRID) [PMID 36719382]; CDC34 (BioGRID) [PMID 29564676]; CDC42 (BioGRID) [PMID 31871319].
RAB8A interacts with CDC73 (BioGRID) [PMID 27462432]; CENPM (BioGRID) [PMID 33961781]; CEP135 (IntAct/BioGRID) [PMID 26638075]; CEP290 (IntAct) [PMID 18694559]; CEP97 (IntAct/BioGRID) [PMID 26638075]; CFTR (IntAct) [PMID 36012204]; CHCHD3 (IntAct/BioGRID) [PMID 27173435]; CHM (IntAct) [PMID 26824392]; CHML (IntAct) [PMID 26824392]; CLEC4D (BioGRID) [PMID 34709727]; CLEC4E (BioGRID) [PMID 34709727]; CNTRL (IntAct/BioGRID) [PMID 26638075]; COX5A (BioGRID) [PMID 22939629]; CTLA4 (IntAct) [PMID 24515439]; DCTN1 (IntAct/BioGRID) [PMID 26638075]; DDR2 (IntAct/BioGRID) [PMID 35384245]; DVL2 (IntAct) [PMID 26824392]; E2F1 (BIND) [PMID 12808131]; EHBP1 (IntAct) [PMID 29125462]; EHBP1L1 (IntAct/BioGRID) [PMID 26833786, 29125462]; EHD1 (IntAct/BioGRID) [PMID 17507647, 19864458]; EHD3 (BioGRID) [PMID 17507647]; ELAVL1 (BioGRID) [PMID 19322201]; EPB41 (IntAct) [PMID 17353931]; ERLIN1 (IntAct) [PMID 26824392].
RAB8A interacts with ERLIN2 (IntAct) [PMID 26824392]; ESYT1 (IntAct) [PMID 26824392]; EXOC5 (IntAct/BioGRID) [PMID 27173435]; EXOC6 (IntAct/BioGRID) [PMID 26553929, 27173435]; EXOC8 (IntAct/BioGRID) [PMID 27173435]; FANCD2 (BioGRID) [PMID 31180492]; FBXL19 (IntAct/BioGRID) [PMID 24981860]; FGFR1 (BioGRID) [PMID 18022941]; FLCN (BioGRID) [PMID 28656962]; FOS (IntAct/BioGRID) [PMID 35140242]; FURIN (BioGRID) [PMID 34709727]; GBF1 (IntAct) [PMID 26824392]; GDI1 (IntAct/BioGRID) [PMID 26344197, 26496610, 26824392, 28514442, 29125462, 33961781 and 1 more]; GDI2 (IntAct/DIP/BioGRID/HPRD) [PMID 10512627, 25860027, 26344197, 26824392, 29125462, 35271311]; GID8 (IntAct/BioGRID) [PMID 27173435]; GOLT1B (IntAct/BioGRID) [PMID 26496610]; HDLBP (BioGRID) [PMID 36244648]; HEXIM1 (BioGRID) [PMID 29845934]; HSD17B10 (BioGRID) [PMID 26344197]; HSP90B1 (IntAct/BioGRID) [PMID 30021884]; IDH3G (BioGRID) [PMID 22939629]; IFITM1 (BioGRID) [PMID 34709727]; IKBKG (BioGRID) [PMID 26258637]; INPP5B (IntAct) [PMID 26824392, 29125462]; KCNN4 (BioGRID) [PMID 24632741].
RAB8A interacts with KIAA0586 (IntAct) [PMID 24421332]; KLF16 (IntAct/BioGRID) [PMID 35140242]; LAX1 (IntAct) [PMID 24515439]; LRRK2 (IntAct) [PMID 26824392, 31046837, 32017888, 32227113]; LTK (IntAct/BioGRID) [PMID 35384245]; MAEA (IntAct/BioGRID) [PMID 27173435]; MAP1LC3B (BioGRID) [PMID 31213539]; MAP3K7 (IntAct) [PMID 32227113]; MAP4K2 (BioGRID/HPRD) [PMID 8643544]; MAP4K3 (IntAct) [PMID 29125462]; MAP4K5 (IntAct) [PMID 32227113]; MAPK8 (IntAct) [PMID 32227113]; MAPK8IP3 (IntAct) [PMID 32017888]; MAPKAPK3 (IntAct) [PMID 32227113]; MAX (BIND) [PMID 12808131]; MDM2 (BioGRID) [PMID 24583282]; MIB2 (BioGRID) [PMID 36719382]; MICAL1 (IntAct) [PMID 26824392, 29125462]; MICAL3 (IntAct) [PMID 26824392, 27528609, 29125462]; MICALL1 (IntAct) [PMID 26824392, 29125462, 32227113]; MICALL2 (IntAct/BioGRID) [PMID 26824392, 29125462, 36307841]; MKLN1 (IntAct/BioGRID) [PMID 27173435]; MKRN2 (BioGRID) [PMID 32460013]; MTMR4 (BioGRID) [PMID 27432908]; MYC (BIND) [PMID 12808131].
RAB8A interacts with MYO5B (BioGRID) [PMID 17507647, 26553929]; MYO5C (BioGRID) [PMID 17507647]; NDUFA10 (IntAct/BioGRID) [PMID 27173435]; NDUFA5 (IntAct/BioGRID) [PMID 27173435]; NDUFA7 (BioGRID) [PMID 22939629]; NEK2 (IntAct) [PMID 32227113]; NEK6 (IntAct) [PMID 32227113]; NR2C2 (BioGRID) [PMID 30463901]; NR3C1 (BioGRID) [PMID 31182584]; NRP1 (BioGRID) [PMID 34709727]; OCRL (IntAct/BioGRID/HPRD) [PMID 16902405, 21378754, 26824392, 29125462]; ODF2 (BioGRID) [PMID 17646400]; OPTN (BIND/IntAct/BioGRID/HPRD) [PMID 11137014, 20085643, 20161783, 20388642, 20634958, 22854040 and 1 more]; PAK2 (IntAct) [PMID 32227113]; PBK (IntAct) [PMID 32227113]; PDE6D (HPRD) [PMID 16473576]; PINK1 (IntAct) [PMID 32227113]; PJA2 (BioGRID) [PMID 35918402]; PLEKHN1 (IntAct) [PMID 29433439]; POC5 (IntAct/BioGRID) [PMID 26638075]; PPM1H (IntAct) [PMID 31663853]; PPP2R2B (BioGRID) [PMID 33961781]; PQBP1 (IntAct/HPRD) [PMID 16169070]; PRKACA (IntAct) [PMID 32227113]; PRKCG (IntAct) [PMID 32227113].
RAB8A interacts with PTPN11 (IntAct) [PMID 35384245]; RAB10 (IntAct/BioGRID) [PMID 17353931, 26344197]; RAB11A (BioGRID) [PMID 26258637]; RAB11B (BioGRID) [PMID 22939629]; RAB13 (BioGRID) [PMID 21795389]; RAB14 (HPRD) [PMID 16902405]; RAB18 (IntAct) [PMID 26824392]; RAB1A (IntAct/BioGRID/HPRD) [PMID 16902405, 22228731, 26824392, 28514442, 33961781]; RAB1B (IntAct/BioGRID) [PMID 22011575, 22939629]; RAB31 (BioGRID) [PMID 22939629]; RAB39A (IntAct) [PMID 26824392, 29125462]; RAB3B (BioGRID) [PMID 26553929]; RAB3IL1 (IntAct/BioGRID) [PMID 26186194, 26918858, 28514442]; RAB3IP (BIND/IntAct/DIP/BioGRID) [PMID 12221131, 20308558, 21273506, 25860027, 26258637, 26824392 and 3 more]; RAB5A (BioGRID/HPRD) [PMID 16902405, 26344197]; RAB5B (BioGRID) [PMID 26344197]; RAB5C (BioGRID) [PMID 26344197]; RAB6A (IntAct/HPRD) [PMID 16902405, 22011575, 26824392]; RAB6C (IntAct) [PMID 26824392]; RAB7A (BioGRID) [PMID 22939629, 26344197]; RAB8B (IntAct/BioGRID) [PMID 26824392, 28514442, 33961781]; RABGGTA (IntAct) [PMID 26824392]; RABGGTB (IntAct) [PMID 26824392]; RABIF (IntAct/BioGRID/HPRD) [PMID 16541104, 20360068, 26824392, 29125462, 33961781]; RAC1 (BioGRID) [PMID 31871319].
RAB8A interacts with RAC2 (BioGRID) [PMID 31871319]; RAC3 (BioGRID) [PMID 31871319]; RAF1 (BioGRID) [PMID 36244648]; RANBP10 (IntAct/BioGRID) [PMID 27173435]; RANBP9 (IntAct/BioGRID) [PMID 27173435]; RAP1A (BioGRID) [PMID 26344197]; RAP1B (BioGRID) [PMID 26344197]; RFFL (BioGRID) [PMID 30659120]; RHOA (BioGRID) [PMID 31871319]; RHOB (BioGRID) [PMID 31871319]; RHOC (BioGRID) [PMID 31871319]; RHOD (BioGRID) [PMID 31871319]; RHOF (BioGRID) [PMID 31871319]; RHOG (BioGRID) [PMID 31871319]; RHOH (BioGRID) [PMID 31871319]; RHOJ (BioGRID) [PMID 31871319]; RHOQ (BioGRID) [PMID 31871319]; RHOT2 (BioGRID) [PMID 32877691]; RHOU (BioGRID) [PMID 31871319]; RILPL1 (IntAct/BioGRID) [PMID 29125462, 30398148]; RILPL2 (IntAct) [PMID 29125462, 32017888]; RIMS2 (HPRD) [PMID 12578829]; RMND5A (IntAct/BioGRID) [PMID 27173435]; RMND5B (IntAct/BioGRID) [PMID 27173435]; RND2 (BioGRID) [PMID 31871319].
RAB8A interacts with RNF4 (BioGRID) [PMID 29180619]; RNF41 (BioGRID) [PMID 31213539]; RPA1 (BioGRID) [PMID 24332808]; RPA2 (BioGRID) [PMID 24332808]; RPA3 (BioGRID) [PMID 24332808]; RPH3A (IntAct/BioGRID/HPRD) [PMID 12578829, 28514442, 33961781]; RPH3AL (HPRD) [PMID 12578829]; RPN2 (BioGRID) [PMID 36168628]; RPS6KA5 (IntAct) [PMID 32227113]; RRBP1 (BioGRID) [PMID 22939629]; RYBP (IntAct) [PMID 34316702]; SAMM50 (IntAct/BioGRID) [PMID 27173435]; SCP2 (BioGRID) [PMID 22939629]; SDHB (BioGRID) [PMID 26344197]; SHMT2 (BioGRID) [PMID 22658674]; SLC16A11 (IntAct) [PMID 28666119]; SLC1A1 (IntAct/BioGRID) [PMID 28514442, 33961781]; SMCR8 (IntAct) [PMID 27103069]; SNCA (IntAct/BioGRID) [PMID 15207266, 24983211]; SOX2 (BioGRID) [PMID 34732716]; SPAG9 (IntAct) [PMID 29125462, 32017888]; SQSTM1 (IntAct/BioGRID) [PMID 27103069, 33545068]; SRPRB (IntAct/BioGRID) [PMID 26186194, 28514442, 33961781]; SSMEM1 (BioGRID) [PMID 33961781]; STAU1 (BioGRID) [PMID 23125841].
RAB8A interacts with STK24 (IntAct) [PMID 32017888, 32227113]; STK4 (IntAct/BioGRID) [PMID 24255178]; STOM (IntAct/BioGRID) [PMID 27173435]; STX3 (BioGRID) [PMID 26553929]; SYTL1 (BioGRID) [PMID 23140275]; SYTL4 (IntAct/BioGRID/HPRD) [PMID 11773082, 12176990, 12590134, 23140275, 24700782, 26553929 and 2 more]; TAB1 (IntAct) [PMID 32227113]; TAF1 (BIND) [PMID 12808131]; TAGLN (IntAct) [PMID 32774160]; TBC1D15 (IntAct) [PMID 26824392]; TBC1D17 (IntAct/BioGRID) [PMID 22854040]; TBC1D20 (IntAct) [PMID 32227113]; TBC1D8B (IntAct) [PMID 26824392, 29125462]; TBC1D9B (IntAct) [PMID 26824392, 29125462]; TFRC (IntAct/BioGRID) [PMID 20085643, 22854040]; TIPARP (BioGRID) [PMID 35439318]; TMEM41B (BioGRID) [PMID 30352685]; TRIM25 (IntAct) [PMID 24515439]; TRIM67 (BioGRID) [PMID 36215168]; UBL4A (BioGRID) [PMID 23246001]; VAMP3 (BioGRID) [PMID 26553929]; VAPA (IntAct) [PMID 26824392]; WDR26 (IntAct/BioGRID) [PMID 27173435]; WDR41 (IntAct) [PMID 27103069]; WDR5 (BioGRID) [PMID 33022573].
RAB8A interacts with WDR81 (IntAct) [PMID 26824392, 29125462]; WDR91 (IntAct) [PMID 26824392, 29125462]; WIF1 (BioGRID) [PMID 33961781]; YPEL5 (IntAct/BioGRID) [PMID 27173435]; ZAP70 (IntAct) [PMID 32227113]; ZG16B (IntAct) [PMID 22909819]; ZRANB1 (BioGRID) [PMID 35944360].
RAB8A is in a complex with BIN1 (CORUM) [PMID 26833786]; EHBP1 (CORUM) [PMID 26833786]; HOOK2 (CORUM) [PMID 21998199]; HTT (CORUM) [PMID 11137014]; OPTN (CORUM) [PMID 11137014]; PCM1 (CORUM) [PMID 21998199].